Organism: Homo sapiens
Source: DSigDB
Evidence: Therapeutic Target Database

Inhibitor (5):
GABRA5, GABRG2, GABRA1, GABRA3, GABRA2

Compound: CHEMBL1077391
